Gene list: TEKT2
Species: Homo sapiens
Database: Enrichr library BioPlex 2017
Set type: proteins that physically interact with the named protein or belong to its complex
Resource: http://bioplex.hms.harvard.edu/

Genes (11):
ADSL, GNB1L, MMAB, CENPH, PTER, ACOT11, CEP170, GFAP, CCDC102A, PLCG1, KLHL42
